Mast cell, Uterus
Homo sapiens, CellMarker 2.0

Cell Ontology: CL:0000097
Papers: Dysfunction of Decidual Macrophages Is a Potential Risk Factor in the Occurrence of Preeclampsia. Frontiers in immunology 2021 (PMID 34054819)
Tissue: Uterus
Condition: normal

Marker genes (2):
- TPSAB1 (tryptase alpha/beta 1): experiment (PMID 34054819)
- TPSB2 (tryptase beta 2): experiment (PMID 34054819)
